Organism: Homo sapiens
Source: Harmonizome dataset PFOCR Pathway Figure Associations 2023
Set type: pathway

Genes (19):
- AMT (aminomethyltransferase)
- CBS (cystathionine beta-synthase)
- CTH (cystathionine gamma-lyase)
- DHFR (dihydrofolate reductase)
- FPGS (folylpolyglutamate synthase)
- GART (phosphoribosylglycinamide formyltransferase, phosphoribosylglycinamide synthetase, phosphoribosylaminoimidazole synthetase)
- GGH (gamma-glutamyl hydrolase)
- MTHFD1 (methylenetetrahydrofolate dehydrogenase, cyclohydrolase and formyltetrahydrofolate synthetase 1)
- MTHFD2 (methylenetetrahydrofolate dehydrogenase (NADP+ dependent) 2, methenyltetrahydrofolate cyclohydrolase)
- MTHFR (methylenetetrahydrofolate reductase)
- MTHFS (methenyltetrahydrofolate synthetase)
- MTR (5-methyltetrahydrofolate-homocysteine methyltransferase)
- MTRR (5-methyltetrahydrofolate-homocysteine methyltransferase reductase)
- SHMT1 (serine hydroxymethyltransferase 1)
- SHMT2 (serine hydroxymethyltransferase 2)
- SLC19A1 (solute carrier family 19 member 1)
- TCN1 (transcobalamin 1)
- TCN2 (transcobalamin 2)
- TYMS (thymidylate synthetase)

Set: PMC1852210__F1
Diagram of folate and one-carbon metabolism in mammalian organisms (Pathway Figure Optical Character Recognition, )
Study: PMC1852210
Link: https://pfocr.wikipathways.org/figures/PMC1852210__F1.html
